K48-linked deubiquitinase activity
Saccharomyces cerevisiae S288C, Gene Ontology annotations

Hydrolysis of a ubiquitin unit from a ubiquitinated protein linked via the Lys48 residue of ubiquitin.

Identifier: GO:1990380
Synonyms: K48-specific deubiquitinase activity; K48-specific deubiquitinating activity; Lys48-specific deubiquitinase activity
Parent terms: is a deubiquitinase activity
Aspect: molecular function
Evidence codes: IBA biological aspect of ancestor; IDA direct assay; IEA electronic annotation

Genes annotated directly (2):
- MIY2 (ubiquitinyl hydrolase 1): enables, IDA PMID:27292798; IDA (part of protein K48-linked deubiquitination) PMID:27292798; IEA; IBA
- MIY3 (Miy3p): enables, IEA; IBA
